Hypopituitarism
Homo sapiens, Harmonizome dataset ClinVar Gene-Phenotype Associations 2025

Diminution or cessation of secretion of one or more hormones from the anterior pituitary gland (including LH; FOLLICLE STIMULATING HORMONE; SOMATOTROPIN; and CORTICOTROPIN). This may result from surgical or radiation ablation, non-secretory PITUITARY NEOPLASMS, metastatic tumors, infarction, PITUITARY APOPLEXY, infiltrative or granulomatous processes, and other conditions.. A condition of diminution or cessation of secretion of one or more hormones from the anterior pituitary gland. This may result from surgical or radiation ablation, non-secretory pituitary neoplasms, metastatic tumors, infarction, pituitary apoplexy, infiltrative or granulomatous processes, and other conditions. (Experimental Factor Ontology, EFO_0001380)

Link: https://www.ncbi.nlm.nih.gov/medgen/C0020635
Set type: phenotype
Association: gene-phenotype associations by crowd-sourced curation
Measurement: genetic association by literature curation

Genes (1):
- TBC1D32 (TBC1 domain family member 32)
